Organism: Mus musculus
Source: Gene Ontology annotations
Aspect: biological process
Evidence codes: IEA electronic annotation

Genes annotated directly (2):
- Gstt1 (glutathione S-transferase, theta 1): involved in, IEA
- Slc26a5 (solute carrier family 26, member 5): involved in, IEA

GO term: response to salicylic acid
Any process that results in a change in state or activity of a cell or an organism (in terms of movement, secretion, enzyme production, gene expression, etc.) as a result of a salicylic acid stimulus.
Identifier: GO:0009751
Synonyms: response to salicylate; response to salicylic acid stimulus
Parent terms: is a response to oxygen-containing compound
